VKORC1L1
Homo sapiens, miEAA, miRTarBase mature

microRNAs (47):
- hsa-miR-548d-3p
- hsa-miR-6807-5p
- hsa-miR-552-3p
- hsa-miR-4743-3p
- hsa-miR-6872-3p
- hsa-miR-3934-5p
- hsa-miR-367-5p
- hsa-miR-4766-3p
- hsa-miR-1264
- hsa-miR-4775
- hsa-miR-3908
- hsa-miR-4328
- hsa-miR-4789-5p
- hsa-miR-590-3p
- hsa-miR-552-5p
- hsa-miR-4661-5p
- hsa-miR-656-5p
- hsa-miR-548h-3p
- hsa-miR-758-5p
- hsa-miR-3133
- hsa-miR-221-5p
- hsa-miR-4742-3p
- hsa-miR-6504-3p
- hsa-miR-6512-5p
- hsa-miR-548z
- hsa-miR-1267
- hsa-miR-4789-3p
- hsa-miR-6882-5p
- hsa-miR-8073
- hsa-miR-664a-5p
- hsa-miR-4794
- hsa-miR-3611
- hsa-miR-1257
- hsa-miR-6893-3p
- hsa-miR-4643
- hsa-miR-140-3p
- hsa-miR-4652-3p
- hsa-miR-4703-5p
- hsa-miR-7151-3p
- hsa-miR-186-5p
- hsa-miR-4735-5p
- hsa-miR-370-3p
- hsa-miR-3686
- hsa-miR-548bb-3p
- hsa-miR-466
- hsa-miR-3942-5p
- hsa-miR-548ac
